talin binding
Bos taurus, Gene Ontology annotations

Binding to a talin, a family of related cytoskeletal proteins that play a role in assembly of actin filaments and migration of various cell types.

Identifier: GO:1990147
Parent terms: is a cytoskeletal protein binding
Aspect: molecular function
Evidence codes: IEA electronic annotation

Genes annotated directly (1):
- CORO2B (coronin 2B): enables, IEA
